GO term: deoxyribonuclease I activity
Species: Arabidopsis thaliana
Database: Gene Ontology annotations
Description: Catalysis of the endonucleolytic cleavage of DNA to 5'-phosphodinucleotide and 5'-phosphooligonucleotide end products.
Identifier: GO:0004530
Parent terms: is a DNA endonuclease activity, producing 5'-phosphomonoesters
Aspect: molecular function
Evidence codes: IBA biological aspect of ancestor; IDA direct assay; IEA electronic annotation; ISS sequence or structural similarity

Genes annotated directly (3):
- AT1G19660 (Wound-responsive family protein): enables, IDA PMID:32384799; IBA; IEA
- AT5G46580 (pentatricopeptide (PPR) repeat-containing protein): enables, ISS PMID:28167782
- BBD1 (bifunctional nuclease in basal defense response 1): enables, IDA PMID:32384799; IBA; IEA
